Disease: spinocerebellar ataxia 19/22
Species: Xenopus tropicalis
Database: Alliance of Genome Resources disease annotations
Description: An autosomal dominant cerebellar ataxia that is characterized by mild cerebellar ataxia, cognitive impairment, myoclonus and tremor.
Identifier: DOID:0050970
Synonyms: SCA19; SCA22; spinocerebellar ataxia 19; spinocerebellar ataxia 22; spinocerebellar ataxia type 19/22
Parent terms: is a autosomal dominant cerebellar ataxia
Evidence codes: IEA electronic annotation

Associated genes (1):
- kcnd3 (potassium channel, voltage gated Shal related subfamily D, member 3): implicated via orthology, IEA based on KCND3 (Hsa)
